Transcription factor: RBBP7 (RB binding protein 7, chromatin remodeling factor)
Species: Homo sapiens
Database: TransmiR v3, ChIP-seq

Level 1: binding at a predicted promoter (149):
- hsa-mir-4754
- hsa-mir-190a
- hsa-mir-4706
- hsa-mir-10392
- hsa-mir-7854
- hsa-mir-10397
- hsa-mir-24-1
- hsa-mir-219a-1
- hsa-mir-1237
- hsa-mir-5047
- hsa-mir-6796
- hsa-mir-6813
- hsa-mir-3912
- hsa-mir-1271
- hsa-mir-9903
- hsa-mir-4716
- hsa-mir-661
- hsa-mir-4256
- hsa-mir-6511a-2
- hsa-mir-4516
- hsa-mir-3184
- hsa-mir-4667
- hsa-mir-6737
- hsa-mir-3064
- hsa-mir-4713
- hsa-mir-4746
- hsa-mir-21
- hsa-mir-339
- hsa-mir-5194
- hsa-mir-2861
- hsa-mir-10395
- hsa-mir-6892
- hsa-mir-6810
- hsa-mir-548f-3
- hsa-mir-27b
- hsa-mir-548u
- hsa-mir-4308
- hsa-mir-4793
- hsa-mir-4440
- hsa-mir-4257
- hsa-mir-8076
- hsa-mir-4441
- hsa-mir-11401
- hsa-mir-5692c-2
- hsa-mir-4710
- hsa-mir-10398
- hsa-mir-659
- hsa-mir-4669
- hsa-mir-6832
- hsa-mir-2467
- hsa-mir-9-3
- hsa-mir-4690
- hsa-mir-922
- hsa-mir-7846
- hsa-mir-3671
- hsa-mir-3180-5
- hsa-mir-4489
- hsa-mir-5004
- hsa-mir-1180
- hsa-mir-3648-2
- hsa-mir-4486
- hsa-mir-639
- hsa-mir-5188
- hsa-mir-4712
- hsa-mir-550a-3
- hsa-mir-5684
- hsa-mir-548n
- hsa-mir-7-3
- hsa-mir-6859-1
- hsa-mir-6770-2
- hsa-mir-10399
- hsa-mir-548o
- hsa-mir-3180-2
- hsa-mir-12122
- hsa-mir-548z
- hsa-mir-3198-2
- hsa-mir-1179
- hsa-mir-4804
- hsa-mir-548e
- hsa-mir-101-1
- hsa-mir-760
- hsa-mir-6784
- hsa-mir-7152
- hsa-mir-6505
- hsa-mir-8072
- hsa-mir-200a
- hsa-mir-4728
- hsa-mir-4761
- hsa-mir-6716
- hsa-mir-23b
- hsa-mir-7112
- hsa-mir-4800
- hsa-mir-4757
- hsa-mir-3128
- hsa-mir-3135a
- hsa-mir-6131
- hsa-mir-3180-3
- hsa-mir-6859-2
- hsa-mir-4714
- hsa-mir-6077
- hsa-mir-1225
- hsa-mir-3675
- hsa-mir-4484
- hsa-mir-3975
- hsa-mir-6501
- hsa-mir-4802
- hsa-mir-6073
- hsa-mir-12136
- hsa-mir-451b
- hsa-mir-1294
- hsa-mir-12127
- hsa-mir-3124
- hsa-mir-197
- hsa-mir-6746
- hsa-mir-4508
- hsa-mir-12119
- hsa-mir-5584
- hsa-mir-5087
- hsa-mir-616
- hsa-mir-4435-1
- hsa-mir-4522
- hsa-mir-6754
- hsa-mir-1976
- hsa-mir-9898
- hsa-mir-10396a
- hsa-mir-6081
- hsa-mir-6504
- hsa-mir-181d
- hsa-mir-4442
- hsa-mir-3200
- hsa-mir-6721
- hsa-mir-3913-2
- hsa-mir-564
- hsa-mir-5698
- hsa-mir-1302-3
- hsa-mir-1234
- hsa-mir-429
- hsa-mir-200b
- hsa-mir-1302-10
- hsa-mir-3913-1
- hsa-mir-4660
- hsa-mir-3960
- hsa-mir-139
- hsa-mir-3180-1
- hsa-mir-7-2
- hsa-mir-10394
- hsa-mir-7705
- hsa-mir-10523
- hsa-mir-181c

Level 2: binding at a promoter supported by high-throughput data (393):
hsa-mir-3909, hsa-mir-647, hsa-mir-4677, hsa-mir-1267, hsa-mir-6851, hsa-mir-593, hsa-mir-640, hsa-mir-941-3, hsa-mir-4777, hsa-mir-6882, hsa-mir-6768, hsa-mir-4999, hsa-mir-4285, hsa-mir-1306, hsa-mir-2110, hsa-mir-3157, hsa-mir-3177, hsa-mir-301b, hsa-mir-6511b-1, hsa-mir-4655, hsa-mir-3158-1, hsa-mir-6890, hsa-mir-130b, hsa-mir-6133, hsa-mir-3181,
hsa-mir-6836, hsa-mir-6875, hsa-mir-3179-1, hsa-mir-340, hsa-mir-1273c, hsa-mir-424, hsa-mir-3122, hsa-mir-1296, hsa-mir-6837, hsa-mir-450a-1, hsa-mir-6822, hsa-mir-941-4, hsa-mir-6727, hsa-mir-3659, hsa-mir-554, hsa-mir-19b-1, hsa-mir-3163, hsa-mir-6734, hsa-mir-6761, hsa-mir-3677, hsa-mir-550a-1, hsa-mir-450b, hsa-mir-6079, hsa-mir-6831, hsa-mir-5088,
hsa-mir-553, hsa-let-7a-1, hsa-mir-1226, hsa-mir-4534, hsa-mir-30c-1, hsa-mir-1825, hsa-mir-6508, hsa-mir-586, hsa-mir-4315-1, hsa-mir-3136, hsa-mir-6866, hsa-mir-609, hsa-mir-589, hsa-mir-1288, hsa-mir-3162, hsa-mir-6755, hsa-mir-6844, hsa-let-7i, hsa-mir-1539, hsa-mir-6515, hsa-mir-6511a-1, hsa-mir-6800, hsa-mir-324, hsa-mir-2909, hsa-mir-6858,
hsa-mir-30d, hsa-mir-451a, hsa-mir-3165, hsa-mir-4263, hsa-mir-6877, hsa-mir-632, hsa-mir-326, hsa-mir-3130-2, hsa-mir-3137, hsa-mir-92a-1, hsa-mir-548k, hsa-mir-7106, hsa-mir-580, hsa-mir-3656, hsa-mir-4498, hsa-mir-4657, hsa-mir-6834, hsa-mir-6894, hsa-mir-1289-1, hsa-mir-6750, hsa-mir-6749, hsa-mir-4723, hsa-mir-4720, hsa-mir-491, hsa-mir-3605,
hsa-mir-4762, hsa-mir-4782, hsa-mir-3916, hsa-mir-940, hsa-mir-4781, hsa-mir-210, hsa-mir-6783, hsa-mir-5587, hsa-mir-144, hsa-mir-4730, hsa-mir-6070, hsa-mir-941-5, hsa-mir-4663, hsa-mir-3155a, hsa-mir-3680-2, hsa-mir-4651, hsa-mir-4517, hsa-mir-6826, hsa-mir-939, hsa-mir-33a, hsa-mir-1227, hsa-mir-6758, hsa-mir-600, hsa-mir-6740, hsa-mir-6830,
hsa-mir-4771-2, hsa-mir-6084, hsa-mir-6780b, hsa-mir-101-2, hsa-mir-4315-2, hsa-mir-4632, hsa-mir-648, hsa-mir-3179-4, hsa-mir-365b, hsa-mir-6817, hsa-mir-6801, hsa-mir-92b, hsa-mir-3680-1, hsa-mir-6752, hsa-mir-4786, hsa-mir-4707, hsa-mir-6824, hsa-mir-4504, hsa-mir-7161, hsa-mir-18a, hsa-mir-566, hsa-mir-5697, hsa-mir-6781, hsa-mir-6516, hsa-mir-3692,
hsa-mir-6735, hsa-mir-4765, hsa-mir-4732, hsa-mir-301a, hsa-mir-503, hsa-mir-4512, hsa-mir-6839, hsa-mir-5690, hsa-mir-96, hsa-mir-6861, hsa-mir-3160-1, hsa-mir-6776, hsa-mir-6857, hsa-mir-4695, hsa-mir-4755, hsa-mir-6868, hsa-mir-7113, hsa-mir-3176, hsa-mir-4444-1, hsa-mir-6889, hsa-mir-4511, hsa-mir-6885, hsa-mir-630, hsa-mir-4295, hsa-mir-6879,
hsa-mir-3121, hsa-mir-320a, hsa-mir-6778, hsa-mir-6864, hsa-mir-3652, hsa-mir-423, hsa-mir-19a, hsa-mir-1285-1, hsa-mir-6766, hsa-mir-1181, hsa-mir-6509, hsa-mir-4258, hsa-mir-664a, hsa-mir-128-1, hsa-mir-4653, hsa-mir-4519, hsa-mir-3609, hsa-mir-6719, hsa-mir-450a-2, hsa-mir-4434, hsa-mir-6816, hsa-mir-4641, hsa-mir-621, hsa-mir-5581, hsa-mir-548d-1,
hsa-mir-3140, hsa-mir-6862-1, hsa-mir-1256, hsa-mir-126, hsa-mir-628, hsa-mir-5692b, hsa-mir-548o-2, hsa-mir-4642, hsa-mir-6871, hsa-mir-3115, hsa-mir-555, hsa-mir-4685, hsa-mir-588, hsa-mir-6739, hsa-mir-4467, hsa-mir-4749, hsa-mir-542, hsa-mir-4453, hsa-mir-4523, hsa-mir-6741, hsa-mir-454, hsa-mir-6798, hsa-mir-6873, hsa-mir-3657, hsa-mir-6789,
hsa-mir-7111, hsa-mir-1322, hsa-mir-8086, hsa-mir-671, hsa-mir-5706, hsa-mir-25, hsa-mir-4741, hsa-let-7f-1, hsa-mir-4664, hsa-mir-6859-3, hsa-mir-5001, hsa-mir-30e, hsa-mir-590, hsa-mir-5094, hsa-mir-6854, hsa-mir-106b, hsa-mir-1255b-2, hsa-mir-4658, hsa-mir-877, hsa-mir-6820, hsa-mir-3662, hsa-mir-6729, hsa-mir-5000, hsa-mir-6855, hsa-let-7d,
hsa-mir-182, hsa-mir-6736, hsa-mir-8077, hsa-mir-3655, hsa-mir-3658, hsa-mir-6514, hsa-mir-6803, hsa-mir-548l, hsa-mir-6762, hsa-mir-6893, hsa-mir-3651, hsa-mir-6862-2, hsa-mir-4727, hsa-mir-658, hsa-mir-7851, hsa-mir-5091, hsa-mir-4647, hsa-mir-591, hsa-mir-5009, hsa-mir-1291, hsa-mir-6895, hsa-mir-1273d, hsa-mir-4742, hsa-mir-941-1, hsa-mir-6812,
hsa-mir-4458, hsa-mir-3691, hsa-mir-361, hsa-mir-6802, hsa-mir-183, hsa-mir-6869, hsa-mir-6512, hsa-mir-4784, hsa-mir-186, hsa-mir-4644, hsa-mir-6849, hsa-mir-6767, hsa-mir-5695, hsa-mir-558, hsa-mir-1537, hsa-mir-6785, hsa-mir-7856, hsa-mir-1914, hsa-mir-1290, hsa-mir-3607, hsa-mir-103a-1, hsa-mir-6806, hsa-mir-3146, hsa-mir-6884, hsa-mir-6728,
hsa-mir-937, hsa-mir-6748, hsa-mir-1236, hsa-mir-3618, hsa-mir-7974, hsa-mir-3134, hsa-mir-4691, hsa-mir-5090, hsa-mir-637, hsa-mir-941-2, hsa-mir-4448, hsa-mir-942, hsa-mir-6865, hsa-mir-5582, hsa-mir-6733, hsa-mir-6775, hsa-mir-4725, hsa-mir-185, hsa-mir-6786, hsa-mir-4750, hsa-mir-6726, hsa-mir-3939, hsa-mir-499a, hsa-mir-6759, hsa-mir-3611,
hsa-mir-548al, hsa-mir-2278, hsa-mir-4744, hsa-mir-3132, hsa-mir-544b, hsa-mir-320b-2, hsa-mir-1278, hsa-mir-4722, hsa-mir-30b, hsa-mir-548aw, hsa-mir-6772, hsa-mir-643, hsa-mir-579, hsa-mir-4646, hsa-mir-4779, hsa-mir-6804, hsa-mir-20a, hsa-mir-1248, hsa-mir-626, hsa-mir-6840, hsa-mir-6848, hsa-mir-3936, hsa-mir-6850, hsa-mir-562, hsa-mir-193a,
hsa-mir-933, hsa-mir-6790, hsa-mir-6769a, hsa-mir-17, hsa-mir-6797, hsa-mir-6805, hsa-mir-6878, hsa-mir-3654, hsa-mir-769, hsa-mir-1909, hsa-mir-6874, hsa-mir-5089, hsa-mir-6751, hsa-mir-6770-1, hsa-mir-6124, hsa-mir-6833, hsa-mir-1254-1, hsa-mir-611, hsa-mir-5585, hsa-mir-93, hsa-mir-4721, hsa-mir-4745, hsa-mir-1303, hsa-mir-4296, hsa-mir-6856,
hsa-mir-1178, hsa-mir-943, hsa-mir-3150a, hsa-mir-4515, hsa-mir-635, hsa-mir-4326, hsa-mir-4666a, hsa-mir-6770-3, hsa-mir-576, hsa-mir-548a-3, hsa-mir-4774, hsa-mir-7109, hsa-mir-762, hsa-mir-3192, hsa-mir-4479, hsa-mir-627, hsa-mir-2277, hsa-mir-6881
